heme oxidation (GO:0006788)
Rattus norvegicus, miEAA, GO Annotations indirect mature

microRNAs (5):
- rno-let-7a-5p
- rno-let-7d-5p
- rno-let-7e-5p
- rno-miR-29b-1-5p
- rno-miR-494-3p
